# autosomal recessive spinocerebellar ataxia 20

Organism: Rattus norvegicus
Source: Alliance of Genome Resources disease annotations
Evidence codes: IEA electronic annotation

An autosomal recessive cerebellar ataxia that is characterized by severely delayed psychomotor development with poor or absent speech, wide-based or absent gait, coarse facies, and cerebellar atrophy and that has material basis in homozygous mutation in the SNX14 gene on chromosome 6q14.

Associated genes (3):
- Snx13 (sorting nexin 13): implicated via orthology, IEA based on MDM1 (Sce)
- Snx14 (sorting nexin 14): implicated via orthology, IEA based on SNX14 (Hsa)
- Snx25 (sorting nexin 25): implicated via orthology, IEA based on MDM1 (Sce)

Identifier: DOID:0080066
Synonyms: SCAR20
Parent terms: is a autosomal recessive cerebellar ataxia
